Organism: Saccharomyces cerevisiae S288C
Source: Saccharomyces Genome Database phenotype annotations

Genes whose perturbation gives this phenotype (7):
- MEU1 (S-methyl-5-thioadenosine phosphorylase): null, classical genetics, significant decrease in the total phosphatidylinositol levels relative to wt; includes decreases in  PMID:37301365
- ATG15 (triglyceride lipase ATG15): overexpression, classical genetics PMID:27543826
- ICT1 (lysophosphatidic acid acyltransferase ICT1): null, classical genetics, hydrogen peroxide (4mM), decrease in the membrane content of phosphatidylinositol relative to wt in cells treated with H2O2 t PMID:35094287
- CDC28 (cyclin-dependent serine/threonine-protein kinase CDC28): conditional, classical genetics, G1 arrest PMID:6337878
- PIS1 (CDP-diacylglycerol--inositol 3-phosphatidyltransferase): repressible, classical genetics PMID:19456874
- FSH1 (putative serine hydrolase): overexpression, classical genetics, significant reduction in the levels of phosphatidylinositol PMID:32920715
- MGL2 (putative carboxylic ester hydrolase): overexpression, classical genetics PMID:26991558

Phenotype: chemical compound accumulation: decreased (phosphatidylinositol)
Parent terms: is a chemical compound accumulation: decreased
